Gene list: RUNX1
Organism: Homo sapiens
Source: Enrichr library Transcription Factor PPIs
Set type: proteins that physically interact with the named protein or belong to its complex

Genes (106):
- AR (androgen receptor)
- BMI1 (BMI1 proto-oncogene, polycomb ring finger)
- CBFA2T2 (CBFA2/RUNX1 partner transcriptional co-repressor 2)
- CBFA2T3 (CBFA2/RUNX1 partner transcriptional co-repressor 3)
- CBFB (core-binding factor subunit beta)
- CBX3 (chromobox 3)
- CCND1 (cyclin D1)
- CCND2 (cyclin D2)
- CCND3 (cyclin D3)
- CDK1 (cyclin dependent kinase 1)
- CDK2 (cyclin dependent kinase 2)
- CDK6 (cyclin dependent kinase 6)
- CDK9 (cyclin dependent kinase 9)
- CEBPA (CCAAT enhancer binding protein alpha)
- CEBPB (CCAAT enhancer binding protein beta)
- CREBBP (CREB binding lysine acetyltransferase)
- CSF1R (colony stimulating factor 1 receptor)
- CTBP2 (C-terminal binding protein 2)
- DNMT1 (DNA methyltransferase 1)
- EFNA2 (ephrin A2)
- ELAVL1 (ELAV like RNA binding protein 1)
- ELF2 (E74 like ETS transcription factor 2)
- ELF4 (E74 like ETS transcription factor 4)
- EP300 (EP300 lysine acetyltransferase)
- ETS1 (ETS proto-oncogene 1, transcription factor)
- FHL2 (four and a half LIM domains 2)
- FLI1 (Fli-1 proto-oncogene, ETS transcription factor)
- FOS (Fos proto-oncogene, AP-1 transcription factor subunit)
- FOXP3 (forkhead box P3)
- GATA1 (GATA binding protein 1)
- GATA2 (GATA binding protein 2)
- GSK3B (glycogen synthase kinase 3 beta)
- HCFC1 (host cell factor C1)
- HDAC1 (histone deacetylase 1)
- HDAC2 (histone deacetylase 2)
- HDAC3 (histone deacetylase 3)
- HIPK1 (homeodomain interacting protein kinase 1)
- HIPK2 (homeodomain interacting protein kinase 2)
- IGHM (immunoglobulin heavy constant mu)
- JUN (Jun proto-oncogene, AP-1 transcription factor subunit)
- JUP (junction plakoglobin)
- KAT6A (lysine acetyltransferase 6A)
- KAT6B (lysine acetyltransferase 6B)
- MAPK1 (mitogen-activated protein kinase 1)
- MAPK14 (mitogen-activated protein kinase 14)
- MAPK3 (mitogen-activated protein kinase 3)
- MBD3 (methyl-CpG binding domain protein 3)
- MTA1 (metastasis associated 1)
- MTA2 (metastasis associated 1 family member 2)
- MYB (MYB proto-oncogene, transcription factor)
- MYC (MYC proto-oncogene, bHLH transcription factor)
- MYOD1 (myogenic differentiation 1)
- NCOR1 (nuclear receptor corepressor 1)
- NCOR2 (nuclear receptor corepressor 2)
- NOTCH1 (notch receptor 1)
- NR4A2 (nuclear receptor subfamily 4 group A member 2)
- PAX5 (paired box 5)
- PCGF5 (polycomb group ring finger 5)
- PHC1 (polyhomeotic homolog 1)
- PML (PML nuclear body scaffold)
- POLD3 (DNA polymerase delta 3, accessory subunit)
- PRMT1 (protein arginine methyltransferase 1)
- RARA (retinoic acid receptor alpha)
- RBBP4 (RB binding protein 4, chromatin remodeling factor)
- RBM14 (RNA binding motif protein 14)
- RING1 (ring finger protein 1)
- RNF2 (ring finger protein 2)
- RUNX1T1 (RUNX1 partner transcriptional co-repressor 1)
- SET (SET nuclear proto-oncogene)
- SIAH1 (siah E3 ubiquitin protein ligase 1)
- SIN3A (SIN3 transcription regulator family member A)
- SMAD1 (SMAD family member 1)
- SMAD2 (SMAD family member 2)
- SMAD3 (SMAD family member 3)
- SMAD5 (SMAD family member 5)
- SMARCA4 (SWI/SNF related BAF chromatin remodeling complex subunit ATPase 4)
- SMARCB1 (SWI/SNF related BAF chromatin remodeling complex subunit B1)
- SMARCC1 (SWI/SNF related BAF chromatin remodeling complex subunit C1)
- SMARCC2 (SWI/SNF related BAF chromatin remodeling complex subunit C2)
- SMARCD1 (SWI/SNF related BAF chromatin remodeling complex subunit D1)
- SMARCE1 (SWI/SNF related BAF chromatin remodeling complex subunit E1)
- SP1 (Sp1 transcription factor)
- SPEN (spen family transcriptional repressor)
- SPI1 (Spi-1 proto-oncogene)
- STUB1 (STIP1 homology and U-box containing protein 1)
- SUMO3 (small ubiquitin like modifier 3)
- SUV39H1 (SUV39H1 histone lysine methyltransferase)
- TAFAZZIN (tafazzin, phospholipid-lysophospholipid transacylase)
- TAL1 (TAL bHLH transcription factor 1, erythroid differentiation factor)
- TAT (tyrosine aminotransferase)
- TBX21 (T-box transcription factor 21)
- TCF12 (transcription factor 12)
- TCF3 (transcription factor 3)
- TLE1 (TLE family member 1, transcriptional corepressor)
- TLE2 (TLE family member 2, transcriptional corepressor)
- TLE5 (TLE family member 5, transcriptional modulator)
- TRAF6 (TNF receptor associated factor 6)
- TRIM3 (tripartite motif containing 3)
- TRIM33 (tripartite motif containing 33)
- UBC (ubiquitin C)
- UBE2L6 (ubiquitin conjugating enzyme E2 L6)
- UXT (ubiquitously expressed prefoldin like chaperone)
- VDR (vitamin D receptor)
- WDR5 (WD repeat domain 5)
- WWTR1 (WW domain containing transcription regulator 1)
- YAP1 (Yes1 associated transcriptional regulator)
